# pyrroline-2-carboxylate reductase activity

Organism: Mus musculus
Source: Gene Ontology annotations
Aspect: molecular function
Evidence codes: IEA electronic annotation

Catalysis of the reaction: L-proline + NAD(P)+ = 1-pyrroline-2-carboxylate + NAD(P)H + H+.

Genes annotated directly (1):
- Crym (crystallin, mu): enables, IEA

Identifier: GO:0050241
Parent terms: is a oxidoreductase activity, acting on the CH-NH group of donors, NAD or NADP as acceptor
